GO term: detection of chemical stimulus involved in sensory perception of sour taste
Species: Rattus norvegicus
Database: Gene Ontology annotations
Description: The series of events required for a sour taste stimulus to be received and converted to a molecular signal.
Identifier: GO:0001581
Synonyms: perception of sour taste, detection of chemical stimulus; perception of sour taste, sensory transduction of chemical stimulus; sensory detection of chemical stimulus during perception of sour taste; sensory detection of sour taste; sensory transduction of chemical stimulus during perception of sour taste; sensory transduction of sour taste
Parent terms: is a detection of chemical stimulus involved in sensory perception of taste; part of sensory perception of sour taste
Aspect: biological process
Evidence codes: IEA electronic annotation; ISO sequence orthology

Genes annotated directly (2):
- Pkd1l3 (polycystin 1 like 3, transient receptor potential channel interacting): involved in, ISO
- Pkd2l1 (polycystin 2 like 1, transient receptor potential cation channel): involved in, IEA; ISO

Shown not to apply (1):
- Pkd1l3 : involved in, ISO
